FOXE1 (forkhead box E1)
Homo sapiens, ChEA3, Enrichr query co-occurrence library

Content: the 300 genes that most often appear with the factor in gene lists submitted for enrichment analysis

Co-occurring genes (297):
SLC6A2, PITX1, AURKB, TINAGL1, KLF4, NR2F2, PITX2, WNT5A, CPA4, PXDN, CACNA1A, PTP4A3, IGFBP3, TFAP2C, ASIC2, SIX2, LPAR1, ANK1, NTRK2, KCNMA1, NPRL3, NCOA3, FGFR1, OSER1, GREM1,
LOXL2, FOXQ1, SOX9, IRX3, FBN2, BMP2, TWIST2, NRG1, BHLHE40, FOXC1, MECOM, FOXF2, GATA3, BDNF, PAX9, FOS, IRX4, EGR1, ATF3, TBX1, ID1, MSX2, LHX2, IGF2, TFAP2A,
SFRP1, ONECUT2, MRTFA, SALL1, ALDH1A3, CYP1B1, GBX2, ONECUT1, FOXG1, GJB2, LMX1B, GATA6, HES2, CXCL10, NPTX1, AJAP1, SOX2, LHFPL3, FOXL2, PRDM1, CACNA2D3, FOXF1, NR4A3, SIM2, DLX5,
NPTX2, TLX3, EN2, FGFR2, CELSR1, WNT7B, IGFBP5, LAMC2, PAX6, GLI2, BARX1, HOXC13, ALDH1A2, COL1A1, CDH2, MLF2, FOXC2, MAFB, ADRA2C, TBX2, SMIM29, PLPPR3, FZD10, TRIM29, DLX2,
GATA4, EPHB1, FGFR3, EGFR, SIX1, IGFBP2, CSTB, NOG, ADRB1, FOXD3, CYP26B1, SGK1, NR2F1, DKK1, LRIG1, EN1, INSM1, FLRT2, CACNA1B, POU3F1, CDH15, NRN1, EDN1, CHD6, DLX1,
HOOK1, HOOK2, C1QTNF1, FOSL1, KRT7, FERMT1, VSIG2, FOXA1, FST, TBX15, LEF1, CD36, BCL11A, ADRA2A, CXCR4, NR4A2, CYP24A1, GATA2, SHANK2, MN1, MEST, EPAS1, PAEP, TNC, PTHLH,
PTGS2, CCN1, CCND2, HMGA2, FADS1, SPOCK1, SHISA2, NR5A1, SHOX2, TRPM2, DSP, ID4, PAX3, INHBB, PCDH7, BARX2, SOCS3, DMRTA2, PDGFRA, PPARG, FOXD1, GDNF, LGALSL, CDH4, INHBA,
NPPC, ID3, CRLF1, FOXL1, BMP4, DSC2, CDH13, BCL11B, TWIST1, OVOL1, SOX11, HHAT, HMX1, DLX3, HOXD11, GNAS, PAX7, ZIC1, DPYSL2, COL5A1, RUNX3, DLX6, EGR2, SOX17, BMP7,
FLT1, IRS2, SOX1, HAND2, INA, FOXA2, PCDHB16, FZD9, TENM4, SOX7, NEFM, NEFL, NMNAT2, GAD1, CNTN1, NFE2L3, OSR2, EEF1A2, PRDM13, ADM, MAF, SLITRK5, GDF6, TBX3, FOSB,
CCL2, DMRT2, MELTF, CASZ1, PCDH8, ZIC2, LOX, JUN, MNX1, OTX1, HIC1, ISL1, SUSD4, PRDM16, HAND1, THBS1, CRMP1, DLEC1, HS3ST3B1, CRABP2, STC2, LIPG, ADRB2, CYP26A1, EPHA2,
GPRC5A, EHF, REXO2, FOXB1, ESR1, GFRA1, SHH, GABRB3, RUNX1, GFI1, DDR2, EYA2, ALX4, ADH7, POU3F2, RELN, SLIT2, EBF3, CEBPA, EGR3, CDK5R2, LGALS12, NTN1, PTCH1, SLC47A1,
LYPD1, KIAA1217, PAPPA, ALDH3A1, POU4F1, POU3F3, SLC7A11, CLSTN2, THY1, LIF, SALL3, PAX2, WNT4, FGF5, CADPS2, COL12A1, NT5E, GDF15, WNT6, GRB10, KLF5, NPAS2
